Organism: Mus musculus
Source: miEAA, miRTarBase mature

microRNAs (9):
- mmu-miR-339-5p
- mmu-miR-374c-5p
- mmu-miR-17-5p
- mmu-miR-200b-3p
- mmu-miR-7b-5p
- mmu-miR-10a-5p
- mmu-miR-10b-5p
- mmu-miR-429-3p
- mmu-miR-200c-3p

microRNA set: Ogfod1
